HCMV Early Events
Homo sapiens, Harmonizome dataset Reactome Pathways 2024

Link: https://reactome.org/PathwayBrowser/#/R-HSA-9609690
Set type: pathway
Association: protein-pathway associations from curated pathways
Measurement: association by literature curation

Genes (114):
H2BC12 TUBB4A USH2A H2AC12 TRIM28 SEH1L TUBA3C NFKB1 EED NUP205 NUP98 NUP88 H2BC1 TUBB1 DYNC1LI2 H2BC14 H2AC25 NUP153 RBBP4 NUP155 H2AC6 TUBB2A TUBB4B HDAC3 SEC13
NUP188 DYNC1I1 H2BC11 TXN2 H2BC18 PCSK2 CD46 TUBA4B H2AC18 H3C8 TUBB2B H3C15 H2AC7 TXN GPS2 TPR NUP58 NUP50 H2BC15 NUP107 TBL1XR1 TUBAL3 DAXX CREB1 H2BC5
TUBB3 H2AC21 NDC1 PML NUP42 TBL1X RANBP2 DYNC1H1 DYNC1LI1 SUZ12 H2BC3 NUP35 ELK1 CBX1 DYNLL1 EGFR H2BC4 TUBA1A NUP214 TUBA1C TUBA4A RBBP7 H2BC9 TUBA8 H2BC13
AAAS POM121C TUBB8B H2AC11 H4C1 NUP62 TUBB8 DUT H2BC21 NUP133 H2AC4 H2AC1 RRM1 ITGB1 DYNC1I2 RAE1 PCSK1 EZH2 TUBA3E NUP37 H2AC20 UCN3 TUBA1B DBP NUP93
NUP160 H2AC14 NUP43 POM121 DYNLL2 H2BC17 TUBB6 NUP54 NUP85 NCOR2 NUP210 NCOR1 IRS1 H2BC26
